microRNA set: RNA exonuclease activity, producing 5'-phosphomonoesters (GO:0016896)
Species: Homo sapiens
Database: miEAA, GO Annotations indirect mature

microRNAs (60):
- hsa-miR-1236-5p
- hsa-miR-128-3p
- hsa-miR-1286
- hsa-miR-130a-5p
- hsa-miR-134-5p
- hsa-miR-148b-3p
- hsa-miR-153-5p
- hsa-miR-19a-3p
- hsa-miR-19b-3p
- hsa-miR-218-5p
- hsa-miR-23a-3p
- hsa-miR-23b-3p
- hsa-miR-23c
- hsa-miR-24-3p
- hsa-miR-302b-5p
- hsa-miR-302d-5p
- hsa-miR-3118
- hsa-miR-3136-5p
- hsa-miR-3164
- hsa-miR-320a-3p
- hsa-miR-329-3p
- hsa-miR-330-3p
- hsa-miR-335-5p
- hsa-miR-3613-3p
- hsa-miR-362-3p
- hsa-miR-371a-5p
- hsa-miR-378a-5p
- hsa-miR-3941
- hsa-miR-4282
- hsa-miR-4439
- hsa-miR-4501
- hsa-miR-4513
- hsa-miR-452-3p
- hsa-miR-466
- hsa-miR-4668-3p
- hsa-miR-4672
- hsa-miR-4679
- hsa-miR-4722-5p
- hsa-miR-4727-5p
- hsa-miR-4765
- hsa-miR-4769-3p
- hsa-miR-512-5p
- hsa-miR-5696
- hsa-miR-579-3p
- hsa-miR-603
- hsa-miR-640
- hsa-miR-664b-3p
- hsa-miR-6730-3p
- hsa-miR-6790-3p
- hsa-miR-6817-5p
- hsa-miR-6820-3p
- hsa-miR-6821-3p
- hsa-miR-6855-3p
- hsa-miR-6857-3p
- hsa-miR-873-5p
- hsa-miR-888-3p
- hsa-miR-888-5p
- hsa-miR-92a-3p
- hsa-miR-944
- hsa-miR-95-5p
